Curated Gene Ontology annotations of one organism
Evidence codes: ISS sequence or structural similarity

cytochrome-c oxidase activity (molecular function, GO:0004129)
- MT-CO2 (Cytochrome c oxidase subunit 2): enables, ISS; contributes to, ISS

mitochondrial inner membrane (cellular component, GO:0005743)
- MT-CO2: located in, ISS

respiratory chain complex IV (cellular component, GO:0045277)
- MT-CO2: part of, ISS

Organism: Urocyon cinereoargenteus
